MIS12/MIND type complex
Canis lupus familiaris, Gene Ontology annotations

A multiprotein kinetochore subcomplex that binds to centromeric chromatin and forms part of the outer kinetochore. It helps to recruit outer kinetochore subunits that will bind to microtubules. In humans, it consists of MIS12, DSN1, NSL1 and PMF1.

Identifier: GO:0000444
Synonyms: MIND complex
Parent terms: is a outer kinetochore
Aspect: cellular component
Evidence codes: IBA biological aspect of ancestor; IEA electronic annotation

Genes annotated directly (4):
- DSN1 (DSN1 component of MIS12 kinetochore complex): part of, IEA; IBA
- LOC102154136 (protein MIS12 homolog): part of, IBA; IEA
- MIS12 (MIS12 kinetochore complex component): part of, IBA; IEA
- NSL1 (NSL1 component of MIS12 kinetochore complex): part of, IEA
